Transcription factor: slbo (slow border cells)
Species: Drosophila melanogaster
Database: TFLink, small- and large-scale evidence

Targets (3):
- btl (breathless)
- slbo (slow border cells)
- Yp1 (Yolk protein 1)
